Phenotype: Upslanted palpebral fissure (part 2 of 2)
Species: Homo sapiens
Database: Human Phenotype Ontology gene annotations
Description: The palpebral fissure inclination is more than two standard deviations above the mean for age (objective); or, the inclination of the palpebral fissure is greater than typical for age.
Identifier: HP:0000582
Synonyms: Mongoloid slant; Upslanting palpebral fissures; Upward slanted palpebral fissures; Upward slanting of palpebral fissures; Upward slanting of the opening between the eyelids; Upward slanting palpebral fissures
Parent terms: is a Slanting of the palpebral fissure

Genes with this phenotype in their diseases, continued:
- MFSD2A (MFSD2 lysolipid transporter A, lysophospholipid): Autosomal recessive primary microcephaly (ORPHA:2512, very frequent)
- MKRN3 (makorin ring finger protein 3): Prader-Willi syndrome (OMIM:176270, occasional)
- MKRN3-AS1: Prader-Willi syndrome (OMIM:176270, occasional)
- MRPS2 (mitochondrial ribosomal protein S2): combined oxidative phosphorylation deficiency 36 (OMIM:617950, 1/2)
- MSL2: Karayol-Borroto-Haghshenas neurodevelopmental syndrome (OMIM:620985, 1/25)
- MTSS2: intellectual developmental disorder with ocular anomalies and distinctive facial features (OMIM:620086, 4/4)
- MYCN: Feingold syndrome type 1 (OMIM:164280)
- NARS1: neurodevelopmental disorder with microcephaly, impaired language, epilepsy, and gait abnormalities (OMIM:619092, 4/8)
- NAV3: neurodevelopmental disorder with poor or absent speech, dysmorphic facies, and behavioral abnormalities (OMIM:621182, 1/1)
- NBN: Nijmegen breakage syndrome (ORPHA:647, very frequent); Nijmegen breakage syndrome (OMIM:251260, 12/12)
- NCAPD3: Autosomal recessive primary microcephaly (ORPHA:2512, very frequent)
- NDUFS4: mitochondrial complex I deficiency, nuclear type 1 (OMIM:252010, 1/2)
- NFIA (nuclear factor I A): brain malformations with or without urinary tract defects (OMIM:613735, 1/1)
- NFIX: 19p13.3 microduplication syndrome (ORPHA:447980, occasional)
- NOG: multiple synostoses syndrome 1 (OMIM:186500, 1/5)
- NONO: intellectual developmental disorder, X-linked, syndromic 34 (OMIM:300967, 3/3); Macrocephaly-intellectual disability-left ventricular non compaction syndrome (ORPHA:466791, frequent)
- NPAP1: Prader-Willi syndrome (OMIM:176270, occasional)
- NR2F1: Optic atrophy-intellectual disability syndrome (ORPHA:401777, occasional); Bosch-Boonstra-Schaaf optic atrophy syndrome (OMIM:615722, 1/6)
- NRCAM: neurodevelopmental disorder with neuromuscular and skeletal abnormalities (OMIM:619833, 1/8)
- NSD2: Rauch-Steindl syndrome (OMIM:619695, 1/1)
- NSDHL: CK syndrome (ORPHA:251383, very frequent); CK syndrome (OMIM:300831)
- NUP37: Autosomal recessive primary microcephaly (ORPHA:2512, very frequent)
- NXN: Autosomal recessive Robinow syndrome (ORPHA:1507, frequent)
- OCRL: Oculocerebrorenal syndrome of Lowe (ORPHA:534, occasional)
- PAK3: intellectual developmental disorder, X-linked 30 (OMIM:300558, 2/2)
- PALB2 (partner and localizer of BRCA2): Fanconi anemia (ORPHA:84, occasional)
- PAN2: developmental delay with variable cardiac and renal congenital anomalies and dysmorphic facies (OMIM:621384, 1/1)
- PARS2: developmental and epileptic encephalopathy, 75 (OMIM:618437)
- PCDHGC4: neurodevelopmental disorder with poor growth and skeletal anomalies (OMIM:619880, 1/19)
- PCNT: microcephalic osteodysplastic primordial dwarfism type II (OMIM:210720)
- PDCD6IP: Autosomal recessive primary microcephaly (ORPHA:2512, very frequent)
- PEX1: peroxisome biogenesis disorder 1A (Zellweger) (OMIM:214100); Zellweger syndrome (ORPHA:912, very frequent)
- PEX10: Zellweger syndrome (ORPHA:912, very frequent)
- PEX11B (peroxisomal biogenesis factor 11 beta): Zellweger syndrome (ORPHA:912, very frequent)
- PEX12: Zellweger syndrome (ORPHA:912, very frequent)
- PEX13: Zellweger syndrome (ORPHA:912, very frequent)
- PEX14: Zellweger syndrome (ORPHA:912, very frequent)
- PEX16 (peroxisomal biogenesis factor 16): Zellweger syndrome (ORPHA:912, very frequent)
- PEX19: Zellweger syndrome (ORPHA:912, very frequent)
- PEX2: Zellweger syndrome (ORPHA:912, very frequent)
- PEX26: Zellweger syndrome (ORPHA:912, very frequent)
- PEX3: Zellweger syndrome (ORPHA:912, very frequent)
- PEX5: peroxisome biogenesis disorder 2A (Zellweger) (OMIM:214110); Zellweger syndrome (ORPHA:912, very frequent)
- PEX6: peroxisome biogenesis disorder 4A (Zellweger) (OMIM:614862, 1/1); Zellweger syndrome (ORPHA:912, very frequent)
- PEX7: rhizomelic chondrodysplasia punctata type 1 (OMIM:215100)
- PGAP1: intellectual disability, autosomal recessive 42 (OMIM:615802, 1/1)
- PGAP2: Hyperphosphatasia-intellectual disability syndrome (ORPHA:247262, occasional)
- PGAP3: Hyperphosphatasia-intellectual disability syndrome (ORPHA:247262, occasional); hyperphosphatasia with impaired intellectual development syndrome 4 (OMIM:615716, 3/5)
- PHC1 (polyhomeotic homolog 1): Autosomal recessive primary microcephaly (ORPHA:2512, very frequent)
- PHF8: intellectual developmental disorder, X-linked, syndromic, Siderius type (OMIM:300263)
- PHIP: PHIP-related behavioral problems-intellectual disability-obesity-dysmorphic features syndrome (ORPHA:589905, occasional); PHIP-related behavioral problems-intellectual disability-obesity-dysmorphic features syndrome (OMIM:617991)
- PIGA: multiple congenital anomalies-hypotonia-seizures syndrome 2 (OMIM:300868, 2/3)
- PIGB: developmental and epileptic encephalopathy, 80 (OMIM:618580, 1/9)
- PIGL: Hyperphosphatasia-intellectual disability syndrome (ORPHA:247262, occasional); CHIME syndrome (ORPHA:3474, frequent)
- PIGN (phosphatidylinositol glycan anchor biosynthesis class N): Multiple congenital anomalies-hypotonia-seizures syndrome (ORPHA:280633, occasional)
- PIGO: Hyperphosphatasia-intellectual disability syndrome (ORPHA:247262, occasional); hyperphosphatasia with impaired intellectual development syndrome 2 (OMIM:614749)
- PIGT: Intellectual disability-seizures-hypophosphatasia-ophthalmic-skeletal anomalies syndrome (ORPHA:369837, occasional)
- PIGV: hyperphosphatasia with impaired intellectual development syndrome 1 (OMIM:239300, frequent); Hyperphosphatasia-intellectual disability syndrome (ORPHA:247262, occasional)
- PIGW: Hyperphosphatasia-intellectual disability syndrome (ORPHA:247262, occasional)
- PIGY: Hyperphosphatasia-intellectual disability syndrome (ORPHA:247262, occasional)
- PLPBP: epilepsy, early-onset, vitamin B6-dependent (OMIM:617290, 1/4)
- PMM2 (phosphomannomutase 2): PMM2-CDG (ORPHA:79318, very frequent)
- POGZ: intellectual disability-microcephaly-strabismus-behavioral abnormalities syndrome (OMIM:616364, 2/17)
- POLA1: X-linked intellectual disability, van Esch type (OMIM:301030, 2/9)
- POLR1A: acrofacial dysostosis Cincinnati type (OMIM:616462, 1/1)
- POLR3A: Wiedemann-Rautenstrauch syndrome (OMIM:264090); Wiedemann-Rautenstrauch syndrome (ORPHA:3455, very frequent)
- POLR3GL: short stature, oligodontia, dysmorphic facies, and motor delay (OMIM:619234, 2/3)
- PPP1CB: Noonan syndrome-like disorder with loose anagen hair 2 (OMIM:617506, 1/8)
- PPP1R12A: genitourinary and/or brain malformation syndrome (OMIM:618820, 1/12)
- PPP1R21 (protein phosphatase 1 regulatory subunit 21): neurodevelopmental disorder with hypotonia, facial dysmorphism, and brain abnormalities (OMIM:619383, 1/3)
- PQBP1: X-linked intellectual disability, Sutherland-Haan type (ORPHA:93950, frequent); X-linked intellectual disability, Golabi-Ito-Hall type (ORPHA:93947, very frequent); Renpenning syndrome (OMIM:309500, 14/31)
- PRDM13: pontocerebellar hypoplasia, IIA 17 (OMIM:619909, 1/8)
- PRKAR1B: Marbach-Schaaf neurodevelopmental syndrome (OMIM:619680, 4/6)
- PSMD12: Stankiewicz-Isidor syndrome (OMIM:617516, 3/6)
- PTCH1: holoprosencephaly 7 (OMIM:610828, 4/12)
- PTPMT1: neurodevelopmental disorder with ataxia and brain abnormalities (OMIM:621199, 3/6)
- PUF60: 8q24.3 microdeletion syndrome (ORPHA:508488, occasional)
- PURA: PURA-related severe neonatal hypotonia-seizures-encephalopathy syndrome due to a point mutation (ORPHA:438216, occasional)
- PWAR1: Prader-Willi syndrome (OMIM:176270, occasional)
- PWRN1: Prader-Willi syndrome (OMIM:176270, occasional)
- PYCR2: PYCR2-related microcephaly-progressive leukoencephalopathy (ORPHA:481152, occasional); leukodystrophy, hypomyelinating, 10 (OMIM:616420, 1/4); Autosomal recessive primary microcephaly (ORPHA:2512, very frequent)
- QRICH1: Ververi-Brady syndrome 1 (OMIM:617982, 1/3)
- RAB11B: neurodevelopmental disorder with ataxic gait, absent speech, and decreased cortical white matter (OMIM:617807, 1/5)
- RAD21: Cornelia de Lange syndrome 4 (OMIM:614701, 1/2)
- RAD51: Fanconi anemia (ORPHA:84, occasional)
- RAD51C: Fanconi anemia (ORPHA:84, occasional)
- RAI1 (retinoic acid induced 1): Smith-Magenis syndrome (ORPHA:819, very frequent); Smith-Magenis syndrome (OMIM:182290, 1/2)
- RAP1B (RAP1B, member of RAS oncogene family): thrombocytopenia 11 with multiple congenital anomalies and dysmorphic facies (OMIM:620654, 2/5)
- RBSN: congenital myelofibrosis with anemia, neutropenia, developmental delay, and ocular abnormalities (OMIM:620939, 1/3)
- RDH11: retinitis pigmentosa-juvenile cataract-short stature-intellectual disability syndrome (OMIM:616108, 3/3); Retinitis pigmentosa-juvenile cataract-short stature-intellectual disability syndrome (ORPHA:436245, frequent)
- RERE: neurodevelopmental disorder with or without anomalies of the brain, eye, or heart (OMIM:616975, 1/10)
- RFWD3: Fanconi anemia (ORPHA:84, occasional)
- RFX7: intellectual developmental disorder, autosomal dominant 71, with behavioral abnormalities (OMIM:620330, 1/14)
- RIPK4: Bartsocas-Papas syndrome 1 (OMIM:263650, 4/4)
- RNU2-2: developmental and epileptic encephalopathy 119 (OMIM:621304, 3/3)
- RNU4-2: neurodevelopmental disorder with hypotonia, brain anomalies, distinctive facies, and absent language (OMIM:620851, 1/41)
- ROR2: Autosomal recessive Robinow syndrome (ORPHA:1507, frequent); autosomal recessive Robinow syndrome (OMIM:268310, 11/22)
- RREB1: 22q11.2 deletion syndrome (ORPHA:567, very frequent)
- RTTN: Microcephalic cortical malformations-short stature due to RTTN deficiency (ORPHA:468631, occasional)
- SARS1: Autosomal recessive primary microcephaly (ORPHA:2512, very frequent)
- SASS6: Autosomal recessive primary microcephaly (ORPHA:2512, very frequent)
- SCNM1: orofaciodigital syndrome 19 (OMIM:620107, 1/4)
- SEC24C: 22q11.2 deletion syndrome (ORPHA:567, very frequent)
- SEPTIN9 (septin 9): amyotrophic neuralgia (OMIM:162100)
- SETD2: autosomal dominant intellectual developmental disorder 70 (OMIM:620157, 1/3); Rabin-Pappas syndrome (OMIM:620155, 5/7)
- SETD5 (SET domain containing 5): intellectual disability-facial dysmorphism syndrome due to SETD5 haploinsufficiency (OMIM:615761, 5/7)
- SIM1: 6q16 microdeletion syndrome (ORPHA:171829, frequent)
- SLC30A9: psychomotor regression-oculomotor apraxia-movement disorder-nephropathy syndrome (OMIM:617595, 1/1)
- SLX4: Fanconi anemia (ORPHA:84, occasional)
- SMC1A: developmental and epileptic encephalopathy, 85, with or without midline brain defects (OMIM:301044, 2/11)
- SMS: X-linked intellectual disability, Snyder type (ORPHA:3063, occasional)
- SNHG14: Prader-Willi syndrome (OMIM:176270, occasional)
- SNORD115-1: Prader-Willi syndrome (OMIM:176270, occasional)
- SNORD116-1: Prader-Willi syndrome (OMIM:176270, occasional)
- SNRPN: Prader-Willi syndrome due to translocation (ORPHA:177907, occasional)
- SPECC1L: Teebi hypertelorism syndrome 1 (OMIM:145420, 1/2)
- SPEN: Radio-Tartaglia syndrome (OMIM:619312, 2/32)
- SPOUT1: neurodevelopmental disorder with poor growth, seizures, and brain abnormalities (OMIM:621154, 2/2)
- SPTBN1: developmental delay, impaired speech, and behavioral abnormalities (OMIM:619475, 1/29)
- STEEP1: intellectual developmental disorder, X-linked 107 (OMIM:301013, 3/6)
- STIL: Autosomal recessive primary microcephaly (ORPHA:2512, very frequent)
- TAF13: Autosomal recessive primary microcephaly (ORPHA:2512, very frequent)
- TAF4: intellectual developmental disorder, autosomal dominant 73 (OMIM:620450, 2/2)
- TBCD: Early-onset progressive diffuse brain atrophy-microcephaly-muscle weakness-optic atrophy syndrome (ORPHA:496641, occasional); early-onset progressive diffuse brain atrophy-microcephaly-muscle weakness-optic atrophy syndrome (OMIM:617193, 2/7)
- TBCK: TBCK-related encephalopathy-severe hypotonia-craniofacial dysmorphism syndrome (ORPHA:488632, very rare); hypotonia, infantile, with psychomotor retardation and characteristic facies 3 (OMIM:616900, 1/15)
- TBX1: 22q11.2 deletion syndrome (ORPHA:567, very frequent)
- TBX6: Autosomal dominant spondylocostal dysostosis (ORPHA:1797, frequent)
- TCF4: Pitt-Hopkins syndrome (OMIM:610954); Pitt-Hopkins syndrome (ORPHA:2896, very frequent)
- TCP1: intellectual developmental disorder with polymicrogyria and seizures (OMIM:621021, 1/1)
- TELO2: TELO2-related intellectual disability-neurodevelopmental disorder (ORPHA:488642, occasional)
- TFAP2A: branchiooculofacial syndrome (OMIM:113620); Branchio-oculo-facial syndrome (ORPHA:1297, frequent)
- TGDS: Catel-Manzke syndrome (OMIM:616145, 1/5)
- THOC6: THOC6-related developmental delay-microcephaly-facial dysmorphism syndrome (OMIM:613680, 4/4)
- TLK2 (tousled like kinase 2): intellectual developmental disorder, autosomal dominant 57 (OMIM:618050, 2/2)
- TMCO1: craniofacial dysmorphism, skeletal anomalies, and impaired intellectual development 1 (OMIM:213980)
- TOE1: Pontocerebellar hypoplasia type 7 (ORPHA:284339, occasional)
- TOR1A: arthrogryposis multiplex congenita 5 (OMIM:618947, 1/4)
- TRAPPC10: neurodevelopmental disorder with microcephaly, short stature, and speech delay (OMIM:620027); Autosomal recessive primary microcephaly (ORPHA:2512, very frequent)
- TRAPPC14: Autosomal recessive primary microcephaly (ORPHA:2512, very frequent)
- TRIO (trio Rho guanine nucleotide exchange factor): intellectual developmental disorder, autosomal dominant 44, with microcephaly (OMIM:617061, 2/14)
- TRIP12: Clark-Baraitser syndrome (OMIM:617752)
- TRPM3: neurodevelopmental disorder with hypotonia, dysmorphic facies, and skeletal anomalies, with or without seizures (OMIM:620224, 1/7)
- TRRAP: developmental delay with or without dysmorphic facies and autism (OMIM:618454)
- TUBB: skin creases, congenital symmetric circumferential, 1 (OMIM:156610, occasional)
- TUBGCP2 (tubulin gamma complex component 2): pachygyria, microcephaly, developmental delay, and dysmorphic facies, with or without seizures (OMIM:618737, 2/5)
- UBAP2L: neurodevelopmental disorder with impaired language, behavioral abnormalities, and dysmorphic facies (OMIM:620494, 2/2)
- UBE2A: intellectual developmental disorder, X-linked, syndromic, Nascimento type (OMIM:300860, 3/8); X-linked intellectual disability, Nascimento type (ORPHA:163956, frequent)
- UBE2T (ubiquitin conjugating enzyme E2 T): Fanconi anemia (ORPHA:84, occasional)
- UBE3B: Oculocerebrofacial syndrome, Kaufman type (ORPHA:2707, very frequent); oculocerebrofacial syndrome, Kaufman type (OMIM:244450, 2/4)
- UBR1: Johanson-Blizzard syndrome (OMIM:243800, 1/1)
- UFD1: 22q11.2 deletion syndrome (ORPHA:567, very frequent)
- UGGT1: Congenital disorder of glycosylation, type IICC (OMIM:621381, 1/1)
- UQCC2: mitochondrial complex III deficiency nuclear type 7 (OMIM:615824, 1/1)
- USP9X: X-linked female restricted facial dysmorphism-short stature-choanal atresia-intellectual disability (ORPHA:480880, occasional)
- VAC14: Yunis-Varon syndrome (ORPHA:3472, frequent)
- WARS1: Autosomal recessive primary microcephaly (ORPHA:2512, very frequent)
- WASF1: neurodevelopmental disorder with absent language and variable seizures (OMIM:618707, 1/5)
- WBP4: NEURODEVELOPMENTAL DISORDER WITH HYPOTONIA, FEEDING DIFFICULTIES, FACIAL DYSMORPHISM, AND BRAIN ABNORMALITIES (OMIM:620852, 2/8)
- WDR26: Skraban-Deardorff syndrome (OMIM:617616, 4/15)
- WDR35: cranioectodermal dysplasia 2 (OMIM:613610)
- WDR62: Autosomal recessive primary microcephaly (ORPHA:2512, very frequent)
- WDR83OS: neurodevelopmental disorder with variable familial hypercholanemia (OMIM:621016, 1/10)
- WNT5A: autosomal dominant Robinow syndrome 1 (OMIM:180700); Autosomal dominant Robinow syndrome (ORPHA:3107, frequent)
- WSB2: Luo-Agrawal neurodevelopmental syndrome (OMIM:621552, 1/1)
- WWOX: developmental and epileptic encephalopathy, 28 (OMIM:616211, 2/20)
- XRCC2: Fanconi anemia (ORPHA:84, occasional)
- ZC4H2: Wieacker-Wolff syndrome (OMIM:314580)
- ZFX: intellectual developmental disorder, X-linked, syndromic 37 (OMIM:301118, 1/18)
- ZIC2: holoprosencephaly 5 (OMIM:609637, 29/30)
- ZMIZ1: neurodevelopmental disorder with dysmorphic facies and distal skeletal anomalies (OMIM:618659)
- ZMYND11: intellectual developmental disorder, autosomal dominant 30, with speech delay and behavioral abnormalities (OMIM:616083, 1/7)
- ZNF148: global developmental delay, absent or hypoplastic corpus callosum, and dysmorphic facies (OMIM:617260, 2/4)
- ZNF292: intellectual developmental disorder, autosomal dominant 64 (OMIM:619188, 1/15)
- ZNF526: Dentici-Novelli neurodevelopmental syndrome (OMIM:619877, 3/5)

Genes in whose patients this phenotype was looked for and not seen (1):
- MFSD2A : microcephaly 15, primary, autosomal recessive (OMIM:616486, 0/3)
